# ZBTB46 (zinc finger and BTB domain containing 46)

Organism: Homo sapiens
Source: ChEA3 tissue library, retina
Content: genes co-expressed with the factor in samples of this tissue

Co-expressed genes (300):
ZNF544, PDE8A, GUCA1B, RBP3, SV2B, CEACAM16, SLC4A7, CAMSAP1, SFMBT2, GNB1, AC007389.1, FSBP, RP3-400B16.2, MAP3K1, SYDE2, AIPL1, RAD54B, ULK4, GUCY2F, THSD1, SNX29, RP11-667F9.1, WDR7, DNAJC5, ITPR2,
RASSF2, VWA8, FSCN2, NSFP1, KLHL34, TIGD4, LRRC37A15P, DISC1, AGTPBP1, FAM169A, RP5-1136G13.1, UNC119, RIMS2, CACNA1F, PPP3R1, PNRC1, CFAP47, ANO2, SETD3, CTD-3138B18.4, YPEL2, KRT8P46, ELOVL4, STPG2, PRELID2,
RP4-791K14.2, OR5P3, GUCY2D, TRAPPC8, FAM171B, CATSPERT, AL356053.1, CPE, MTA2, RMC1, PRPH2, AQP4, GPR160, WDR47, SLC25A25, ZNF782, ZNF91, ANKRD12, DNAAF11, FABP12, TTC39C, LIFR, GLUL, ROM1, PCDH15,
CRX, PLA2G12B, CT45A11P, FMN1, XIAP, IMPG1, CCDC7, ENO1P4, GDF10, CEP192, DNAH7, HOOK1, SIPA1L2, PDE6A, CEP112, ARL13B, KCNV2, KIF16B, TDH, RP11-707M1.1, USP32, TTBK2, PHLPP2, TRPC1, CHRM4,
PDE6B, NKAPL, ZPBP, ZNF564, CTNNA2, SLC4A10, CA2, FBXL17, SLC9A6, HECTD1, HIPK3, EXOC6, SCAPER, KRT18P33, PARGP1, DMD, SPTBN5, CPLX4, PRKD3, TMED4, TMEM237, CNKSR2, BBS9, LNP1, EML6,
RP11-582E3.4, RS1, SYP, LHFPL3, RP11-382M14.1, RALGAPA1, TASP1, AL513412.1, AMFR, CTD-2521M24.10, RP5-1187M17.10, TRAJ45, CNGA1, DLG4, USH2A, RP11-206L10.8, LMTK2, DGKE, MLF1, EID2B, TRAJ46, ABCA4, IGLV1-40, TRAJ44, DENND4A,
SERPINI1, DOC2B, CNNM4, LRRC39, RP11-237P21.1, ZDHHC2, CLCN4, ARHGAP12, CLUL1, RABGEF1, TMEM232, RNF170, LYST, ABCA10, ZNF805, TF, TRAJ38, TRAJ42, TRAJ43, PPP2R2B, LPGAT1, CCSAP, THSD7B, TMEM215, DPY19L1P1,
C1orf141, BBS7, RIMS1, OMA1, CDKL4, SAG, GUCA1A, VMA21, DNAI7, FRMPD2, GNAT2, ATP6V1A, MCUR1, SERINC4, RP11-403I13.4, UCKL1, SLC34A1, NDRG3, TRDN, DDB1, RP11-849F2.7, SYNPR, KIAA0513, WDR20, RGS9,
KRT222, OR3A2, NRL, ZNF800, IGSF11, PLCH2, U47924.6, TRAJ19, TRAJ39, CFAP263, N4BP3, CCSER1, TRAJ33, RGS9BP, MBTPS1, TLCD5, HTR4, DDC, PHF20, NKIRAS1, TULP4, C2orf42, ZNF14, EGF, NXNL1,
CADM2, BBS2, BHLHE23, GPR37, ACSL6, OXR1, AF165138.7, CTC-273B12.7, SLC12A5, BICDL1, SLC6A6, ELSPBP1, RRH, ALKBH5, ABCD2, GRK1, CCDC146, GAD1, ABCA7, STX3, TRPV1, PIWIL4, ABHD17B, MOAP1, RP11-476I15.6,
HPS5, NAB1, SCG2, AC011330.5, SGTB, ARHGAP10, MYNN, IMPG2, CACNA2D4, RP1, FSTL5, VPS37A, PCP2, ALDOC, TPD52, C3orf18, USP10, DUSP10, ARL4D, RP11-231C14.6, CBX7, RRP1B, GRK7, BACH1, AC026348.1,
ZNF880, RBM11, ATP8A2, TRAJ24, FBXO34, LRRC8B, MINAR1, BANP, AC004076.9, PRKCE, TMEM196, FAAH2, CPEB3, ACSL3, CARTPT, HS6ST1, MTMR7, USH1C, SNTB2, CRY2, GSKIP, ACBD5, FRMPD1, FAIM, TJP2
